Budorcas taxicolor: curated Gene Ontology annotations
Source: UniProt-GOA
Evidence codes: ISS sequence or structural similarity

Golgi apparatus (cellular component, GO:0005794)
- PRNP (Major prion protein): located in, ISS

membrane raft (cellular component, GO:0045121)
- PRNP: colocalizes with, ISS

plasma membrane (cellular component, GO:0005886)
- PRNP: located in, ISS

copper ion binding (molecular function, GO:0005507)
- PRNP: enables, ISS
